Organism: Homo sapiens
Source: miEAA, miRTarBase mature

microRNAs (49):
hsa-miR-4722-3p, hsa-miR-1976, hsa-miR-511-3p, hsa-miR-943, hsa-miR-181a-5p, hsa-miR-223-5p, hsa-miR-297, hsa-miR-4639-3p, hsa-miR-6829-3p, hsa-miR-4666a-5p, hsa-miR-619-5p, hsa-miR-6773-5p, hsa-miR-337-3p, hsa-miR-296-5p, hsa-miR-6724-5p, hsa-miR-3177-5p, hsa-miR-582-5p, hsa-miR-6867-5p, hsa-miR-129-5p, hsa-miR-6747-3p, hsa-miR-574-5p, hsa-miR-4279, hsa-miR-101-3p, hsa-miR-4262, hsa-miR-181d-5p,
hsa-miR-202-5p, hsa-miR-6869-5p, hsa-miR-3672, hsa-miR-493-5p, hsa-miR-6864-3p, hsa-miR-6791-3p, hsa-miR-567, hsa-miR-6506-5p, hsa-miR-4324, hsa-miR-6727-3p, hsa-miR-660-3p, hsa-miR-181c-5p, hsa-miR-544b, hsa-miR-8055, hsa-miR-5089-5p, hsa-miR-181b-5p, hsa-miR-148b-3p, hsa-miR-335-5p, hsa-miR-4797-5p, hsa-miR-6794-3p, hsa-miR-137-3p, hsa-miR-1200, hsa-miR-4524a-3p, hsa-miR-6504-3p

microRNA set: ZDHHC15
